Organism: Rattus norvegicus
Source: miEAA, miRWalk GO mature

microRNAs (3):
rno-miR-1-3p rno-miR-15b-5p rno-miR-16-5p

microRNA set: GO0015267 channel activity
